Organism: Caenorhabditis elegans
Source: Alliance of Genome Resources disease annotations
Evidence codes: IEA electronic annotation

Associated genes (4):
- tni-3 (Troponin I 3): implicated via orthology, IEA based on TNNI3 (Hsa)
- tni-4 (Troponin I 4): implicated via orthology, IEA based on TNNI3 (Hsa)
- tni-1 (Troponin I 1): implicated via orthology, IEA based on TNNI3 (Hsa)
- unc-27 (Troponin I 2): implicated via orthology, IEA based on TNNI3 (Hsa)

Disease: dilated cardiomyopathy 1FF
A dilated cardiomyopathy that has material basis in mutation in the TNNI3 gene on chromosome 19q13.42.
Identifier: DOID:0110459
Synonyms: CMD1FF
Parent terms: is a monogenic disease; is a dilated cardiomyopathy
